# THYROID CANCER, NONMEDULLARY, 2

Organism: Homo sapiens
Source: DisGeNET, curated associations
Class: Neoplastic Process

Associated genes (5):
- MINPP1 (multiple inositol-polyphosphate phosphatase 1): score 0.60; GENOMICS_ENGLAND, UNIPROT; 1 papers
- SRGAP1 (SLIT-ROBO Rho GTPase activating protein 1): score 0.60; GENOMICS_ENGLAND, UNIPROT; 1 papers
- HRAS (HRas proto-oncogene, GTPase): score 0.40; UNIPROT; 1 papers
- NRAS (NRAS proto-oncogene, GTPase): score 0.40; UNIPROT; 1 papers
- PTEN (phosphatase and tensin homolog): score 0.40; GENOMICS_ENGLAND; 1 papers

UMLS: C4225426
